Phenotype: polyphagia
Species: Rattus norvegicus
Database: Rat Genome Database, Mammalian Phenotype annotations
Description: eating to excess
Identifier: MP:0001433
Synonyms: hyperphagia; over eating
Parent terms: is a increased food intake

Genes whose perturbation gives this phenotype (4):
- Cckar (cholecystokinin A receptor): PMID:9530226
- Mc4r (melanocortin 4 receptor): PMID:24400148; PMID:21527895
- Prlhr (prolactin releasing hormone receptor): PMID:15854142
- Lepr (leptin receptor): PMID:23154293
